Disease: Young onset Parkinson disease
Species: Homo sapiens
Database: DisGeNET, all sources
UMLS: C4275179
Class: Disease or Syndrome

Score 0.1 to 0.3 (5):
- PRKN (parkin RBR E3 ubiquitin protein ligase)
- SNCA (synuclein alpha)
- PARK7 (Parkinsonism associated deglycase)
- PINK1 (PTEN induced kinase 1)
- LRRK2 (leucine rich repeat kinase 2)

Score below 0.1, mostly text-mined (46):
- ATP13A2 (ATPase cation transporting 13A2)
- GCH1 (GTP cyclohydrolase 1)
- MUL1 (mitochondrial E3 ubiquitin protein ligase 1)
- CBLL2 (Cbl proto-oncogene like 2)
- PTEN (phosphatase and tensin homolog)
- PLA2G6 (phospholipase A2 group VI)
- DNAJC6 (DnaJ heat shock protein family (Hsp40) member C6)
- FBXO7 (F-box protein 7)
- NAT2 (N-acetyltransferase 2)
- CYP2D6 (cytochrome P450 family 2 subfamily D member 6 (gene/pseudogene))
- SYNJ1 (synaptojanin 1)
- RAB39B (RAB39B, member RAS oncogene family)
- APOE (apolipoprotein E)
- DRD3 (dopamine receptor D3)
- TOR1A (torsin family 1 member A)
- EN2 (engrailed homeobox 2)
- FKBP5 (FKBP prolyl isomerase 5)
- GABPA (GA binding protein transcription factor subunit alpha)
- GATA2 (GATA binding protein 2)
- GBA1 (glucosylceramidase beta 1)
- HSPA4 (heat shock protein family A (Hsp70) member 4)
- IL1A (interleukin 1 alpha)
- LGALS4 (galectin 4)
- MAOB (monoamine oxidase B)
- NFE2L2 (NFE2 like bZIP transcription factor 2)
- PITX3 (paired like homeodomain 3)
- PODXL (podocalyxin like)
- SLC6A3 (solute carrier family 6 member 3)
- SLC18A2 (solute carrier family 18 member A2)
- SNCB (synuclein beta)
- SNCG (synuclein gamma)
- BAG5 (BAG cochaperone 5)
- TRAP1 (TNF receptor associated protein 1)
- MICU1 (mitochondrial calcium uptake 1)
- CIT (citron rho-interacting serine/threonine kinase)
- TMEM230 (transmembrane protein 230)
- DGCR8 (DGCR8 microprocessor complex subunit)
- VPS13C (vacuolar protein sorting 13 homolog C)
- NIF3L1 (NGG1 interacting factor 3 like 1)
- LRRC4 (leucine rich repeat containing 4)
- HS1BP3 (HCLS1 binding protein 3)
- MCU (mitochondrial calcium uniporter)
- OMA1 (OMA1 zinc metallopeptidase)
- C1orf52 (chromosome 1 open reading frame 52)
- MICU2 (mitochondrial calcium uptake 2)
- CDNF (cerebral dopamine neurotrophic factor)
